# dystonia 31

Organism: Xenopus laevis
Source: Alliance of Genome Resources disease annotations
Evidence codes: IEA electronic annotation

A dystonia characterized by age at onset ranges from childhood to young adulthood with involuntary muscle twisting movements and postural abnormalities affecting the upper and lower limbs, neck, face, and trunk. Some patients may have orofacial dyskinesia resulting in articulation and swallowing difficulties that has material basis in homozygous or compound heterozygous mutation in the AOPEP gene on chromosome 9q22.

Associated genes (2):
- aopep.L (aminopeptidase O (putative) L homeolog): implicated via orthology, IEA based on AOPEP (Hsa)
- aopepp.S (aminopeptidase O (putative) pseudogene S homeolog): implicated via orthology, IEA based on AOPEP (Hsa)

Identifier: DOID:0060938
Synonyms: DYT31; Zech-Boesch syndrome
Parent terms: is a autosomal recessive disease; is a dystonia
